Zinc transport
Homo sapiens, Human Protein Atlas

Genes (24):
SLC39A14, SLC39A8, SLC39A1, SLC30A3, SLC39A7, SLC39A4, SLC30A10, SLC30A8, SLC39A2, SLC39A10, SLC30A9, SLC30A2, SLC30A7, SLC39A12, SLC39A9, SLC39A11, SLC39A6, SLC39A13, SLC30A1, SLC39A3, SLC30A4, SLC30A5, SLC39A5, SLC30A6
